# Type II transferrin isoform profile

Organism: Homo sapiens
Source: DisGeNET, all sources
Class: Finding

Score 0.1 to 0.3 (7):
MGAT2 COG1 MAN1B1 COG4 COG6 SLC39A8 COG8

UMLS: C4021094
